17-OCTADECYNOIC ACID
Homo sapiens, DGIdb

Targets (5):
- CYP4F2 (cytochrome P450 family 4 subfamily F member 2): inhibitor; GuideToPharmacology
- KAT2A (lysine acetyltransferase 2A): DTC
- HSD17B10 (hydroxysteroid 17-beta dehydrogenase 10): DTC
- CYP1A2 (cytochrome P450 family 1 subfamily A member 2): DTC
- CYP2C9 (cytochrome P450 family 2 subfamily C member 9): DTC
